# GCAGGAA

Organism: Mus musculus
Source: miEAA, miRBase Seed family mature

microRNAs (1):
mmu-miR-6901-5p
